# 2-micrometer circle DNA

Organism: Saccharomyces cerevisiae S288C
Source: Gene Ontology annotations
Aspect: cellular component
Evidence codes: IDA direct assay

A plasmid commonly found in Saccharomyces, inherited in a non-Mendelian manner and often present in 100-400 copies.

Genes annotated directly (2):
- CSE4 (centromeric DNA-binding histone H3-like protein CSE4): located in, IDA PMID:16966420
- SCC2 (cohesin-loading factor complex subunit SCC2): located in, IDA PMID:17670945

Identifier: GO:0005729
Parent terms: is a extrachromosomal circular DNA
